# positive regulation of blood circulation

Organism: Homo sapiens
Source: Harmonizome dataset GO Biological Process Annotations 2015
Set type: biological process

Any process that activates or increases the frequency, rate or extent of blood circulation. (Gene Ontology, GO_1903524)

Genes (75):
- HTR2A (5-hydroxytryptamine receptor 2A)
- VIP (vasoactive intestinal peptide)
- NOS2 (nitric oxide synthase 2)
- AGT (angiotensinogen)
- ICAM1 (intercellular adhesion molecule 1)
- NOS3 (nitric oxide synthase 3)
- NOS1 (nitric oxide synthase 1)
- KCNQ1 (potassium voltage-gated channel subfamily Q member 1)
- GPER1 (G protein-coupled estrogen receptor 1)
- RYR2 (ryanodine receptor 2)
- PTPRM (protein tyrosine phosphatase receptor type M)
- AGTR2 (angiotensin II receptor type 2)
- AVPR1B (arginine vasopressin receptor 1B)
- ATP2A2 (ATPase sarcoplasmic/endoplasmic reticulum Ca2+ transporting 2)
- TBXA2R (thromboxane A2 receptor)
- CD38 (CD38 molecule)
- GJA1 (gap junction protein alpha 1)
- GSK3A (glycogen synthase kinase 3 alpha)
- CPS1 (carbamoyl-phosphate synthase 1)
- PLA2G6 (phospholipase A2 group VI)
- SCPEP1 (serine carboxypeptidase 1)
- HMOX1 (heme oxygenase 1)
- AKT1 (AKT serine/threonine kinase 1)
- EPHX2 (epoxide hydrolase 2)
- FGG (fibrinogen gamma chain)
- CCN2 (cellular communication network factor 2)
- ADA (adenosine deaminase)
- ATP1A1 (ATPase Na+/K+ transporting subunit alpha 1)
- EDN1 (endothelin 1)
- EDN2 (endothelin 2)
- TACR3 (tachykinin receptor 3)
- GJA5 (gap junction protein alpha 5)
- F2R (coagulation factor II thrombin receptor)
- NPPC (natriuretic peptide C)
- DBH (dopamine beta-hydroxylase)
- UCN (urocortin)
- PDE4D (phosphodiesterase 4D)
- F2RL1 (F2R like trypsin receptor 1)
- EDN3 (endothelin 3)
- OXTR (oxytocin receptor)
- HRH2 (histamine receptor H2)
- AVPR2 (arginine vasopressin receptor 2)
- TBXAS1 (thromboxane A synthase 1)
- CAV1 (caveolin 1)
- ADRA2A (adrenoceptor alpha 2A)
- FGA (fibrinogen alpha chain)
- ADRA1A (adrenoceptor alpha 1A)
- UTS2 (urotensin 2)
- ADRA2C (adrenoceptor alpha 2C)
- ADM (adrenomedullin)
- PTGS2 (prostaglandin-endoperoxide synthase 2)
- NPPA (natriuretic peptide A)
- AVP (arginine vasopressin)
- TPM1 (tropomyosin 1)
- CFTR (CF transmembrane conductance regulator)
- UTS2R (urotensin 2 receptor)
- PPARD (peroxisome proliferator activated receptor delta)
- ALOX12 (arachidonate 12-lipoxygenase, 12S type)
- TACR1 (tachykinin receptor 1)
- ADCYAP1 (adenylate cyclase activating polypeptide 1)
- CYSLTR1 (cysteinyl leukotriene receptor 1)
- FGB (fibrinogen beta chain)
- ADRB1 (adrenoceptor beta 1)
- ADRA1B (adrenoceptor alpha 1B)
- EGFR (epidermal growth factor receptor)
- SCN3B (sodium voltage-gated channel beta subunit 3)
- HRH1 (histamine receptor H1)
- NKX2-5 (NK2 homeobox 5)
- RGS2 (regulator of G protein signaling 2)
- HRC (histidine rich calcium binding protein)
- HEY2 (hes related family bHLH transcription factor with YRPW motif 2)
- OR51E2 (olfactory receptor family 51 subfamily E member 2)
- TGFB2 (transforming growth factor beta 2)
- INS (insulin)
- AVPR1A (arginine vasopressin receptor 1A)

Link: http://amigo.geneontology.org/amigo/term/GO:1903524
